microRNA set: Uterine Cancer
Species: Homo sapiens
Database: miEAA, HMDD precursor

microRNAs (1):
- hsa-mir-93
